cartilage morphogenesis
Danio rerio, FishEnrichr library Phenotype GeneRIF

Set type: genes linked to the term through PubMed papers that mention both

Genes (10):
wls, wnt5b, gpc4, ptk2ab, zic2a, akt2, pth4, 192346, kif5ba, wnt9a
